# WP_KISSPEPTIN_KISSPEPTIN_RECEPTOR_SYSTEM_IN_THE_OVARY

Organism: Homo sapiens
Source: MSigDB 2026.2.Hs, WikiPathways

Kisspeptin kisspeptin receptor system in the ovary

Members (39):
- AKT1 (AKT serine/threonine kinase 1)
- AKT2 (AKT serine/threonine kinase 2)
- AMH (anti-Mullerian hormone)
- ARRB1 (arrestin beta 1)
- ARRB2 (arrestin beta 2)
- BMP15 (bone morphogenetic protein 15)
- CYP11A1 (cytochrome P450 family 11 subfamily A member 1)
- FSHR (follicle stimulating hormone receptor)
- GDF9 (growth differentiation factor 9)
- HRAS (HRas proto-oncogene, GTPase)
- HSD3B1 (hydroxy-delta-5-steroid dehydrogenase, 3 beta- and steroid delta-isomerase 1)
- KISS1 (KiSS-1 metastasis suppressor)
- KISS1R (KISS1 receptor)
- KRAS (KRas proto-oncogene, GTPase)
- MAP2K1 (mitogen-activated protein kinase kinase 1)
- MAP2K2 (mitogen-activated protein kinase kinase 2)
- MAPK1 (mitogen-activated protein kinase 1)
- MAPK3 (mitogen-activated protein kinase 3)
- MMP9 (matrix metallopeptidase 9)
- NFKB1 (nuclear factor kappa B subunit 1)
- NRAS (NRAS proto-oncogene, GTPase)
- PDK1 (pyruvate dehydrogenase kinase 1)
- PIK3CA (phosphatidylinositol-4,5-bisphosphate 3-kinase catalytic subunit alpha)
- PIK3CB (phosphatidylinositol-4,5-bisphosphate 3-kinase catalytic subunit beta)
- PIK3CD (phosphatidylinositol-4,5-bisphosphate 3-kinase catalytic subunit delta)
- PIK3CG (phosphatidylinositol-4,5-bisphosphate 3-kinase catalytic subunit gamma)
- PLCB1 (phospholipase C beta 1)
- PLCB2 (phospholipase C beta 2)
- PLCB3 (phospholipase C beta 3)
- PLCB4 (phospholipase C beta 4)
- PRKCA (protein kinase C alpha)
- PRKCB (protein kinase C beta)
- PRKCD (protein kinase C delta)
- PRKCE (protein kinase C epsilon)
- PRKCG (protein kinase C gamma)
- PRKCH (protein kinase C eta)
- PRKCQ (protein kinase C theta)
- RAF1 (Raf-1 proto-oncogene, serine/threonine kinase)
- STAR (steroidogenic acute regulatory protein)

Exact source: WP4871
